# ZNF716 (zinc finger protein 716)

Organism: Homo sapiens
Source: ChEA3 tissue library, osteoblast
Content: genes co-expressed with the factor in samples of this tissue

Co-expressed genes (300):
METTL21A, SH2D3A, NIBAN3, GRAMD4P3, ITGAL, ANKRD62, YWHAQP5, C15orf40, TSLIG3C, CRIPTO, P2RX5-TAX1BP3, AC110926.4, NUGGC, SYTL1, RP11-10O17.1, IL40, ATAD3C, IKZF3, ACKR2, CFAP54, DNAAF1, RP11-47I22.4, VWA5B1, SLC27A5, HMGB1P39,
CCDC198, XKR4, SLC11A1, C6orf141, RPL21P122, SCIMP, RP11-153M7.3, TMEM105, C4orf36, PARP15, ASB18, MCF2L2, RPS6P20, WDPCP, HAMP, CYP4B1, ADIPOQ, LAIR1, MYO15A, SPACA6, AP005901.1, FAM221A, GAB2, GFI1B, SAG,
ZNF793, OPHN1, CYP4F8, KLHL6, KLB, RP4-701O16.5, MACC1, FCAR, SLC9A4, TNFRSF9, SLC24A4, GLIPR1L2, AL645728.1, SSTR2, RP11-308D16.2, DAND5, CRX, CYSLTR1, RP11-216M21.1, PCDH11Y, CCR4, MROH7, HERC2P8, LCK, RP11-566K19.12,
PGPEP1, AC073065.3, KCNJ5, LIN28A, ZBTB8B, CFAP92, SLC35E3, CHRNA7, CEACAM22P, AL354828.2, PYHIN1, CA5A, HNRNPA1P54, MEFV, IGHVII-30-43, MORN3, AC004824.1, AC004824.2, ZC3H12D, CTB-134H23.3, SLC14A2, ATP1A4, TMEM266, HERC2P5, C12orf60,
ARL5C, DPY19L2P2, IL12RB1, ORC4, ASB3, CABP4, HP, BNIP3P28, FBXW4, AL049794.1, INGX, SPN, CACNG8, RILPL2, USHBP1, SLC36A2, CFAP74, CIMIP5, MOGAT3, AL360294.1, ZC3H11D, VSIG1, KIR3DX1, IYD, POU2AF1,
SVOP, ZNF383, ZIM3, PRAM1, ELOCP33, AL353898.1, KIAA1328, TRIM41, NDUFV3, LRRC69, RP11-124D2.7, GLRA1, ZIK1P1, FAM241A, PRSS27, MGAT4C, TCF23, SLC25A45, CDHR4, IGHVII-20-3, RP11-2I17.1, GSDMA, CH17-184J24.1, CFAP221, CTC-539A10.7,
ZNF891, ZNF556, NECTIN4-AS1, PTPN7, KPNA5, HLA-DQA1, PIGR, PLEKHA4, LY9, TRPM8, AGBL1, RBM22P2, AGXT, MIPOL1, CNDP1, PABIR3, NOS2P3, SPP2, BNIP3P37, STUM, RP11-804M7.1, TVP23C, CD33, WFDC8, RNFT2,
PALM3, ZNF665, RPS6KA5, TRAK2, ZSWIM9, ASTN2, FAM74A4, UPB1, RP11-814E24.1, RASEF, FAM153A, SACK1F, DUX4L19, GUSBP3, HBG2, ZNF26, HNRNPA1P40, SULT1B1, C2CD3, NOS1, AC090154.1, CD22, SLC16A10, PCDHA4, MTO1,
TMEM212, SPATA21, BTNL9, RP11-483E23.2, ZNF774, RP11-307A17.2, GNRHR2, RASGRP3, TMEM182, KCNG4, BCL2L15, NPFFR1, CYP2B6, TCEANC2, NANOG, SRGAP3, MTND4P30, EIF4E1B, SLFN12L, CACNA1F, ACBD7, SIGLEC10, KLRD1, FCRL2, SPIRE2,
MRPS5, AC019109.1, SLC5A5, REDIC1, FAM228B, STAP2, MUC5B, C22orf46P, OLA1P3, MYT1L, MDS2, CTB-167G5.6, RP11-270M14.1, AP4S1, A2ML1, PIGL, H2BC26, AL691477.1, EXD1, ALDH8A1, TMPRSS3, GOLGA8R, MORC4, RP5-1000K24.2, NUDT16,
FRK, MYOZ3, STRC, CCL22, NOPCHAP1, HAP1, GABRG3, RP11-809N15.3, RIMS2, SULT2A1, CYP3A5, LILRA2, CENPB, TERB1, HLA-V, XKR9, AP006285.1, AP006285.2, LRTOMT, ZNF554, KLC3, RP4-569D19.5, SCN2B, ADGRV1, RP11-467J12.4,
SHC1P2, REXO1L1P, KLK10, GREB1, RP11-287F9.1, SNX8, APOBEC3A, FGD2, OPRD1, GPR82, MYH7B, C1orf115, RASAL1, FSIP2, RP11-331G2.6, PRSS40A, LRMDA, CCDC122, RP11-153I24.5, MYO3B, RP11-492D6.3, HTN3, CFAP251, SLC4A5, PPP5D1P
